# positive regulation of glucose metabolic process

Organism: Bos taurus
Source: Gene Ontology annotations
Aspect: biological process
Evidence codes: IEA electronic annotation; ISS sequence or structural similarity

Any process that increases the rate, frequency or extent of glucose metabolism. Glucose metabolic processes are the chemical reactions and pathways involving glucose, the aldohexose gluco-hexose.

Genes annotated directly (1):
- GPLD1 (glycosylphosphatidylinositol specific phospholipase D1): involved in, ISS

Genes annotated directly: involved in, IEA (5):
AKT1 IRS1 IRS2 PMAIP1 SLC45A3

Further genes annotated to more specific terms (18):
PTH, CTDSPL2, FOXO1, SIRT1, DDB1, PHKA1, GCG, GCK, PPP1R3B, PPP1CA, PRKAG2, PRKAG1, CRY1, PRKAG3, PRKACA, IGF1, SIRT7, DYRK2

Identifier: GO:0010907
Synonyms: positive regulation of glucose metabolism
Parent terms: is a regulation of glucose metabolic process; is a positive regulation of carbohydrate metabolic process; is a positive regulation of small molecule metabolic process
Regulates: positively regulates glucose metabolic process
Child terms with annotated genes: positive regulation of gluconeogenesis (11); positive regulation of glycogen metabolic process (10)
